glomerular parietal epithelial cell development
Macaca mulatta, Gene Ontology annotations

The process whose specific outcome is the progression of a glomerular parietal epithelial cell over time, from its formation to the mature structure. Glomerular parietal epithelial cells are specialized epithelial cells that form tight junctions as a barrier to protein transport.

Identifier: GO:0072016
Synonyms: Bowman's capsule development
Parent terms: is a glomerular epithelial cell development; is a animal gross anatomical part developmental process; part of glomerular parietal epithelial cell differentiation
Aspect: biological process
Evidence codes: IEA electronic annotation

Genes annotated directly (1):
- FOXJ1 (forkhead box J1): involved in, IEA
